Set: MASS syndrome
Species: Homo sapiens
Database: Enrichr library Rare Diseases AutoRIF Gene Lists
Set type: genes associated with a disease
Resource: https://amp.pharm.mssm.edu/geneshot/

Genes (20):
FBN1 HBM HP HTR1B LRP5 POMC PTH PTH1R RUNX2 SKI SMAD1 SMAD2 SMAD3 SOST SP1 TGFB2 TGFB3 TGFBR1 TGFBR2 WNT11
